Nevoid basal cell carcinoma syndrome
Homo sapiens, Enrichr library Rare Diseases GeneRIF ARCHS4 Predictions

Set type: genes associated with a disease
Resource: https://www.ncbi.nlm.nih.gov/gene/about-generif

Genes (200):
ABL1, ADAMTS7, AHCY, ALYREF, ARHGAP11A, ASPM, AURKB, BUB1, BUB1B, CAD, CARM1, CBX1, CBX2, CCNA2, CCNB2, CCNF, CCT3, CCT7, CDC20, CDC25A, CDCA2, CDCA5, CDCA8, CENPA, CHD4,
CHERP, CKAP2, CKAP5, CTB-50L17.10, DBN1, DDX54, DEPDC1, DHFR, DHX9, E2F1, EEF2, EIF3B, EIF4G1, EIF5A, EPHB4, ESPL1, FANCI, FBXL19, FEN1, FGFR1, FOXM1, FSCN1, FUS, FZD2, GANAB,
GATAD2A, GCN1, GTF3C1, GTSE1, H2AX, HASPIN, HCFC1, HDGF, HJURP, HMGB2, HMGB3, HNRNPA0, HNRNPA1, HNRNPA3, HNRNPAB, HNRNPD, HNRNPK, HNRNPL, HNRNPM, HNRNPU, HNRNPUL1, ICMT, IGF2BP1, ILF3, INCENP,
IPO4, IPO5, IQGAP3, JPT2, KDM1A, KHDRBS1, KHSRP, KIF11, KIF15, KIF20A, KIF22, KIF23, KIF2C, KIF4A, KIFC1, KPNB1, LIG1, LMNB1, LMNB2, MCM2, MCM3, MCM4, MCM5, MCM7, MDK,
MELK, MTA1, MYBBP1A, MYBL2, NACC1, NCAPD2, NCAPG, NCAPG2, NCAPH, NELFB, NME2, NONO, NSD2, NT5DC2, NUP205, NUSAP1, PA2G4, PAICS, PARP1, PES1, PFAS, PHB2, PIMREG, PKMYT1, PLK1,
PLK4, POC1A, POLD1, PPIA, PPM1G, PPP5C, PRC1, PRKDC, PRMT1, PRPF19, PRPF8, PRRC2A, PTBP1, PTMS, RACGAP1, RAN, RAVER1, RBM15B, RCC1, RCC2, RCOR2, RFC3, RNASEH2A, RRM1, RRM2,
SAE1, SALL2, SELENON, SENP3, SERPINH1, SF3B3, SFPQ, SHMT2, SKA3, SMARCC1, SMARCD1, SMC4, SMO, SMPD4, SNRPA, SNRPB, SPAG5, SPINDOC, SRSF1, SSRP1, STIP1, STRN4, TCF19, TCF3, TEAD2,
TFDP1, TICRR, TIMELESS, TMPO, TOP2A, TPX2, TRIM28, TRIP6, TROAP, TRRAP, TUBA1B, TUBB, TYMS, U2AF2, UBA1, UBE2C, UBE2S, USP5, VCP, WDR5, XPO1, XRCC5, YBX1, ZBTB12, ZWINT
